# Generalized dystonia

Organism: Homo sapiens
Source: Human Phenotype Ontology gene annotations

A type of dystonia that affects all or most of the body.

Genes with this phenotype in their diseases (38):
- ACTB (actin beta): Developmental malformations-deafness-dystonia syndrome (ORPHA:79107, very frequent); developmental malformations-deafness-dystonia syndrome (OMIM:607371, 2/2)
- ALS2 (alsin Rho guanine nucleotide exchange factor ALS2): amyotrophic lateral sclerosis type 2, juvenile (OMIM:205100, 1/3)
- AOPEP (aminopeptidase O (putative)): dystonia 31 (OMIM:619565, 3/5)
- ATP5F1A (ATP synthase F1 subunit alpha): mitochondrial complex V (ATP synthase) deficiency, nuclear type 4A (OMIM:620358, 1/3)
- ATP5F1B (ATP synthase F1 subunit beta): Dystonia 38, susceptibility to (OMIM:621502, 4/4)
- C19orf12 (chromosome 19 open reading frame 12): neurodegeneration with brain iron accumulation 4 (OMIM:614298, 15/23)
- CHD8 (chromodomain helicase DNA binding protein 8): intellectual developmental disorder with autism and macrocephaly (OMIM:615032, 2/4)
- COQ4 (coenzyme Q4): neonatal encephalomyopathy-cardiomyopathy-respiratory distress syndrome (OMIM:616276, 3/6)
- DLAT (dihydrolipoamide S-acetyltransferase): pyruvate dehydrogenase E2 deficiency (OMIM:245348, 1/2)
- FA2H (fatty acid 2-hydroxylase): Fatty acid hydroxylase-associated neurodegeneration (ORPHA:329308, frequent); Autosomal recessive spastic paraplegia type 35 (ORPHA:171629, frequent)
- GCH1 (GTP cyclohydrolase 1): Autosomal dominant dopa-responsive dystonia (ORPHA:98808, occasional)
- HPCA (hippocalcin): Primary dystonia, DYT2 type (ORPHA:99657, occasional)
- IMPDH2 (inosine monophosphate dehydrogenase 2): Autosomal dominant dopa-responsive dystonia (ORPHA:98808, occasional)
- JAM2 (junctional adhesion molecule 2): basal ganglia calcification, idiopathic, 8, autosomal recessive (OMIM:618824, 1/7)
- KMT2B (lysine methyltransferase 2B): Dystonia 28 (ORPHA:589618, very frequent)
- LRPPRC (leucine rich pentatricopeptide repeat containing): Congenital lactic acidosis, Saguenay-Lac-Saint-Jean type (ORPHA:70472, occasional)
- MCCC1 (methylcrotonyl-CoA carboxylase subunit 1): 3-methylcrotonyl-CoA carboxylase 1 deficiency (OMIM:210200, 1/1)
- MRPS25 (mitochondrial ribosomal protein S25): combined oxidative phosphorylation deficiency 50 (OMIM:619025, 1/1)
- NAV3 (neuron navigator 3): neurodevelopmental disorder with poor or absent speech, dysmorphic facies, and behavioral abnormalities (OMIM:621182, 2/2)
- NAXD (NAD(P)HX dehydratase): NAD(P)HX dehydratase deficiency (OMIM:618321, 1/6)
- NDUFA2 (NADH:ubiquinone oxidoreductase subunit A2): mitochondrial complex I deficiency, nuclear type 13 (OMIM:618235, 1/2)
- NDUFAF6 (NADH:ubiquinone oxidoreductase complex assembly factor 6): mitochondrial complex I deficiency, nuclear type 17 (OMIM:618239, 3/3)
- NR4A2 (nuclear receptor subfamily 4 group A member 2): Autosomal dominant dopa-responsive dystonia (ORPHA:98808, occasional)
- NUP54 (nucleoporin 54): dystonia 37, early-onset, with striatal lesions (OMIM:620427, 2/3)
- PANK2 (pantothenate kinase 2): Classic pantothenate kinase-associated neurodegeneration (ORPHA:216866, frequent)
- PLP1 (proteolipid protein 1): Pelizaeus-Merzbacher spectrum disorder (OMIM:312080, 1/1)
- PRKRA (protein activator of interferon induced protein kinase EIF2AK2): dystonia 16 (OMIM:612067, 7/7)
- SLC39A14 (solute carrier family 39 member 14): hypermanganesemia with dystonia 2 (OMIM:617013, 6/9)
- SUOX (sulfite oxidase): isolated sulfite oxidase deficiency (OMIM:272300)
- TH (tyrosine hydroxylase): Autosomal recessive dopa-responsive dystonia (ORPHA:101150, occasional)
- THAP1 (THAP domain containing 1): Primary dystonia, DYT6 type (ORPHA:98806, very frequent)
- TIMM8A (translocase of inner mitochondrial membrane 8A): Mohr-Tranebjaerg syndrome (ORPHA:52368, frequent)
- TNR (tenascin R): neurodevelopmental disorder, nonprogressive, with spasticity and transient opisthotonus (OMIM:619653, 1/1)
- TOR1A (torsin family 1 member A): early-onset generalized limb-onset dystonia (OMIM:128100, 1/1)
- TSPOAP1 (TSPO associated protein 1): Autosomal recessive dopa-responsive dystonia (ORPHA:101150, occasional); dystonia 22, juvenile-onset (OMIM:620453, 3/3)
- TUBB4A (tubulin beta 4A class IVa): Primary dystonia, DYT4 type (ORPHA:98805, very frequent); torsion dystonia 4 (OMIM:128101)
- UFC1 (ubiquitin-fold modifier conjugating enzyme 1): neurodevelopmental disorder with spasticity and poor growth (OMIM:618076, 1/8)
- VPS41 (VPS41 subunit of HOPS complex): spinocerebellar ataxia, autosomal recessive 29 (OMIM:619389, 1/1)

Identifier: HP:0007325
Synonyms: Generalised dystonia
Parent terms: is a Dystonia
